Transcription factor: ceh-24 (Homeobox protein ceh-24) (part 2 of 2)
Species: Caenorhabditis elegans
Database: TF2DNA, genes with a predicted binding site upstream

Predicted targets, continued:
lec-8 lelo-1 lem-3 leo-1 let-19 let-2 let-23 let-355 let-4 let-413 let-504 let-522 let-526 let-70 let-716 let-754 let-765 let-767 let-99 lev-1 lgc-11 lgc-16 lgc-20 lgc-23 lgc-24
lgc-25 lgc-27 lgc-30 lgc-33 lgc-35 lgc-38 lgc-4 lgc-41 lgc-44 lgc-5 lgc-52 lgc-54 lgc-6 lgc-7 lgc-9 lgg-2 lgmn-1 lgx-1 lhfp-4 lias-1 lido-10 lido-11 lido-3 lido-5 lim-4
lim-9 lin-12 lin-14 lin-15A lin-2 lin-25 lin-35 lin-39 lin-41 lin-42 lin-59 lin-61 linc-121 lipl-5 lipl-6 lipl-7 lips-16 lips-2 lips-9 lir-3 lit-1 lmd-1 lmd-4 lmp-2 lon-2
lotr-1 lpd-6 lpl-1 lpr-1 lpr-2 lpr-4 lrch-1 lron-1 lron-10 lron-11 lron-13 lron-2 lron-3 lron-6 lron-9 lrp-1 lrpr-1 lrx-1 lsd-1 lsm-5 lsm-8 lst-2 lsy-12 lsy-27 ltah-1.2
ltd-1 luc-7L lurp-2 lurp-3 lurp-4 lury-1 lys-6 lys-9 M01B12.4 M01B2.12 M01B2.13 M01D7.1 M01D7.9 M01E5.1 M01E5.3 M01F1.4 M01F1.8 M01G12.14 M01G12.6 M01G4.1 M02D8.2 M02D8.5 M02F4.3 M03A8.3 M03B6.1
M03B6.3 M03B6.4 M03B6.5 M03C11.1 M03C11.6 M03D4.4 M03E7.1 M04B2.4 M04B2.7 M04C7.3 M04D5.4 M04D8.7 M04F3.4 M04G7.1 M05B5.7 M05D6.9 M106.8 M110.10 M116.1 M117.1 M151.2 M151.9 M153.3 M162.5 M163.10
M163.6 M163.7 M163.9 M18.3 M195.2 M199.2 M28.2 M28.9 M57.1 M6.11 M60.6 mab-31 mab-7 madd-2 madf-1 madf-11 madf-4 maea-1 mafr-1 magi-1 magu-2 magu-4 mai-2 mak-1 mam-1
maph-1.2 maph-9 marc-1 marc-4 mars-1 mask-1 math-11 math-16 math-17 math-19 math-20 math-21 math-22 math-23 math-24 math-30 math-32 math-34 math-38 math-4 math-41 math-42 math-43 math-45 math-46
math-47 math-7 max-2 mbk-1 mbl-1 mboa-3 mboa-4 mboa-6 mbtr-1 mca-3 mcm-2 mct-4 mct-5 mcu-1 mdt-1.2 mdt-10 mdt-11 mdt-21 mdt-29 mdt-6 mdt-9 mec-1 mec-10 mec-2 mec-6
mec-7 mei-1 mei-2 mel-11 mel-28 mel-32 melo-3 memb-1 memi-2 memi-3 men-1 mep-1 mes-2 mes-4 mesp-1 metl-1 mett-10 mev-1 mex-1 mfap-1 mfsd-11 mfsd-13.1 mfsd-6 mfsd-8.1 mfsd-8.2
mgl-2 micu-3 mig-14 mig-15 mig-17 mig-23 mig-32 mig-5 miro-1 mjl-1 mks-1 mks-2 mlc-6 mlp-1 mls-2 mlt-11 mlt-8 mltn-1 mltn-10 mltn-13 mltn-3 mltn-6 mltn-8 mltn-9 mmaa-1
mmad-1 mml-1 mnm-2 moa-2 mob-3 mob-4 moc-1 moc-6 moe-3 mog-1 mog-3 mog-4 mog-7 mom-1 mom-2 mom-4 moma-1 mon-2 mop-25.2 morc-1 mpdu-1 mpk-1 mps-1 mps-3 mpst-3
mpst-6 mrck-1 mrg-1 mrp-1 mrp-2 mrp-4 mrpl-11 mrpl-17 mrpl-18 mrpl-35 mrpl-36 mrpl-37 mrpl-46 mrpl-50 mrpl-58 mrpl-9 mrps-10 mrps-16 mrps-17 mrps-22 mrps-25 mrps-27 mrps-28 mrps-30 mrps-6
mrps-7 mrps-9 mrt-1 msp-152 msp-36 msp-38 msp-45 msp-49 msp-77 msp-78 msp-79 mspn-1 msra-1 msrp-3 mstr-1 mstr-2 mtcu-2 mtd-1 mth-1 mth-2 mtl-2 mtss-1 mttu-1 mua-3 mup-2
mus-81 mut-14 mutd-1 mvb-12 mxl-1 mxl-3 mxt-1 myrf-2 nabp-1 nac-2 nadk-1 nanp-1 nas-12 nas-13 nas-18 nas-2 nas-20 nas-21 nas-22 nas-25 nas-27 nas-32 nas-5 nas-6 nas-7
nas-9 nasp-1 nasp-2 natb-1 natc-1 nath-10 nca-2 ncam-1 ncap-1 ncbp-1 ncl-1 ncs-1 ncs-3 ncs-6 ncx-1 ncx-3 ncx-4 ncx-5 ncx-9 ndnf-1 ndrr-1 ndua-2 ndub-2 ndub-3 ndub-6
nduf-2.2 nduf-6 nduf-7 ndus-8 ndx-8 ndx-9 ned-8 nekl-4 nemt-1 nep-1 nep-12 nep-16 nep-17 nep-2 nep-22 nep-25 nep-5 nep-6 nep-7 nep-8 nep-9 nex-1 nfi-1 nfki-1 nfs-1
nfya-1 ngat-1 nhj-1 nhl-1 nhr-100 nhr-101 nhr-103 nhr-106 nhr-108 nhr-11 nhr-115 nhr-121 nhr-125 nhr-132 nhr-137 nhr-138 nhr-139 nhr-145 nhr-147 nhr-153 nhr-156 nhr-158 nhr-166 nhr-170 nhr-171
nhr-173 nhr-174 nhr-178 nhr-180 nhr-181 nhr-182 nhr-183 nhr-187 nhr-188 nhr-189 nhr-19 nhr-192 nhr-193 nhr-195 nhr-197 nhr-203 nhr-205 nhr-206 nhr-21 nhr-210 nhr-214 nhr-219 nhr-220 nhr-227 nhr-230
nhr-233 nhr-234 nhr-236 nhr-237 nhr-247 nhr-25 nhr-251 nhr-256 nhr-259 nhr-263 nhr-264 nhr-266 nhr-274 nhr-280 nhr-281 nhr-282 nhr-285 nhr-291 nhr-31 nhr-34 nhr-38 nhr-43 nhr-45 nhr-50 nhr-56
nhr-57 nhr-58 nhr-62 nhr-63 nhr-65 nhr-68 nhr-72 nhr-73 nhr-9 nhr-92 nhr-94 nhr-96 nhr-99 nhx-9 nid-1 nifk-1 nkb-1 nkb-2 nkb-3 nkcc-1 nlf-1 nlp-101 nlp-11 nlp-119 nlp-14
nlp-16 nlp-17 nlp-18 nlp-23 nlp-3 nlp-31 nlp-32 nlp-33 nlp-46 nlp-48 nlp-49 nlp-52 nlp-53 nlp-56 nlp-57 nlp-60 nlp-69 nlp-70 nlp-8 nlp-80 nlp-82 nlp-88 nlp-89 nlp-91 nmt-1
nmur-2 nmy-2 noah-1 noah-2 noca-1 nol-14 nol-53 nol-6 nonu-1 nos-3 nosr-1 nova-1 npa-1 npax-4 npp-14 npp-16 npp-19 npp-2 npp-24 npp-27 npr-10 npr-15 npr-18 npr-2 npr-21
npr-22 npr-28 npr-3 npr-30 npr-8 nprl-2 nrf-5 nrf-6 nrfl-1 nrps-1 nse-4 nspa-2 nspa-4 nspa-5 nspb-11 nspb-12 nspb-3 nspb-6 nspb-7 nspb-8 nspb-9 nspd-4 nspe-1 nspe-3 nspf-2
nspg-1 nspg-10 nspg-14 nspg-4 nspg-5 nspg-6 nspg-7.2 nsph-1.1 nsph-3.1 nsph-3.2 nsph-4.1 nsph-4.2 nssp-1 nssp-15 nssp-16 nssp-18 nssp-21 nssp-25 nssp-29 nssp-40 nssp-41 nssp-42 nssp-44 nssp-50 nssp-55
nssp-58 nssp-59 nssp-66 nssp-71 nssp-72 nssp-74 nssp-75 nssp-78 nssp-79 nssp-8 nssp-80 nssp-81 nssp-83 nssp-87 nssp-88 nssp-89 nssp-91 nst-1 nstp-3 nte-1 nte-2 ntfc-1 ntl-2.1 ntl-3 ntl-4
ntl-9 nuaf-3 nuaf-6 nud-1 num-1 nxf-1 nxnr-1 nyn-2 oac-1 oac-14 oac-29 oac-30 oac-31 oac-41 oac-46 oac-5 oac-56 oac-59 oac-7 oat-1 oaz-1 obr-2 ocr-1 oct-1 octr-1
odr-1 oef-1 ola-1 oma-1 oma-2 ora-1 orai-1 osm-1 osm-10 osm-6 osm-8 osta-1 ostf-4 otpl-2 otpl-4 otpl-8 otub-2 otub-3 oxa-1 oxy-4 paf-1 pak-2 pal-1 pals-11 pals-14
pals-16 pals-17 pals-19 pals-25 pals-28 pals-34 pals-36 pals-37 pals-39 pals-6 pals-8 pam-1 paml-1 paml-2 pana-1 panl-2 paqr-3 par-1 par-5 parn-2 parp-1 pars-2 pas-1 pas-2 pas-4
pas-5 pash-1 pat-3 pat-6 pat-9 paxt-1 pbo-1 pbo-4 pbrm-1 pbs-3 pbs-7 pcbd-1 pcca-1 pcdr-1 pck-2 pcm-1 pcmd-1 pcp-2 pcp-3 pcp-4 pcp-5 pcs-1 pcyt-1 pcyt-2.1 pcyt-2.2
PDB1.1 pdcd-2 pdi-1 pdi-3 pdk-1 pdl-1 pdzd-8 pelo-1 penr-1 pepm-1 pept-2 pept-3 perm-2 perm-3 pes-1 pes-23 pes-4 pes-5 pezo-1 pfd-6 pfk-1.2 pfs-2 pgap-2 pges-2 pgm-2
pgp-11 pgp-12 pgp-14 pgp-3 pgp-5 pgp-7 pgp-8 pgph-2 pgph-3 pha-2 phaf-1 phat-1 phat-5 phat-8 phb-1 phf-30 phf-33 phf-34 phg-1 phip-1 phka-1 phkb-1 pho-10 pho-13 pie-1
pigb-1 pigg-1 pign-1 pigu-1 pigv-1 piit-1 pik-1 pink-1 pipp-4P pitr-1 pitr-5 pkal-1 pkc-2 pkg-2 plc-1 pld-1 plk-3 plp-1 plpp-1.1 pmk-1 pmk-2 pmk-3 pmp-1 pmp-5 pnc-2
pnp-1 pod-1 pole-3 polk-1 pot-1 pot-3 ppfr-4 ppgn-1 ppk-1 ppw-2 pqm-96 pqn-11 pqn-20 pqn-21 pqn-22 pqn-25 pqn-29 pqn-31 pqn-39 pqn-41 pqn-48 pqn-51 pqn-52 pqn-54 pqn-62
pqn-63 pqn-65 pqn-68 pqn-73 pqn-74 pqn-82 pqn-89 prdm-14 prel-3 prhg-1 pri-2 prk-1 prkl-1 prmt-7 prom-1 prp-17 prp-39 prps-1 prx-1 prx-3 pry-1 psa-3 psd-1 psf-1 psf-2
psr-1 pssy-1 pssy-2 pst-2 ptc-1 ptp-3 ptp-5.2 ptp-8 ptr-10 ptr-13 ptr-22 ptr-23 ptr-25 ptr-3 ptr-4 ptr-6 ptr-8 ptrn-1 pud-1.1 pud-1.2 pud-2.1 pud-2.2 pud-4 pudl-1 puf-3
pugs-2 pugs-5 pugs-7 pup-2 pxd-1 pxmp-4 pxn-2 pygl-1 pyt-1 R01E6.7 R01H2.1 R02C2.1 R02D5.1 R02D5.8 R02E4.1 R02F11.1 R02F11.10 R02F11.9 R02F2.1 R03C1.1 R03G5.6 R03G8.3 R03H10.6 R04B3.1 R04B5.1
R04B5.11 R04B5.7 R04E5.7 R05A10.2 R05A10.4 R05A10.7 R05D3.12 R05D3.3 R05D3.8 R05D7.3 R05G6.1 R05G9.5 R05H5.4 R06B10.2 R06C1.6 R06C7.2 R06C7.6 R07A4.3 R07A4.4 R07B1.11 R07B1.13 R07B1.5 R07B1.7 R07B7.10 R07C12.1
R07D5.2 R07E3.1 R07E3.4 R07E3.6 R07E3.7 R07E4.1 R07E5.4 R07E5.7 R07G3.8 R07H5.11 R07H5.9 R08B4.3 R08C7.5 R08C7.8 R08E3.3 R09A8.5 R09A8.9 R09B5.11 R09E10.1 R09E10.13 R09E10.2 R09E10.6 R09E12.9 R09F10.1 R09F10.3
R09H10.1 R09H10.2 R102.11 R102.3 R102.4 R102.6 R102.8 R107.2 R10A10.1 R10D12.1 R10D12.10 R10D12.15 R10D12.6 R10D12.7 R10E11.6 R10E4.1 R10E4.9 R10E8.2 R10E8.6 R10E9.3 R10F2.4 R10H10.4 R10H10.7 R11.4 R119.3
R11A5.3 R11A8.1 R11D1.13 R11D1.2 R11D1.3 R11E3.2 R11F4.2 R11G11.3 R11H6.4 R11H6.5 R12A1.3 R12B2.8 R12C12.10 R12C12.4 R12C12.6 R12C12.9 R12E2.14 R12E2.15 R12E2.7 R12E2.8 R13A1.7 R13A5.11 R13A5.7 R13D11.10 R13D11.3
R13H4.2 R13H4.5 R13H4.6 R13H7.2 R144.11 R144.12 R144.13 R148.5 R155.3 R160.10 R160.5 R160.6 R186.8 R52.6 R53.4 R53.5 rab-1 rab-10 rab-11.1 rab-11.2 rab-18 rab-21 rab-28 rab-3 rab-37
rab-5 rab-8 rabs-5 rack-1 ragc-1 ram-5 ran-1 rap-2 rars-2 ras-1 rbf-1 rbm-17 rbm-25 rbm-28 rbm-34 rbm-5 rbm-7 rbx-2 rde-10 rde-2 rde-4 rde-8 rdy-2 ref-1 ref-2
repo-1 reps-1 rfc-3 rfgp-2 rfk-1 rfl-1 rfp-1 rft-2 rga-1 rga-2 rga-4 rga-5 rga-6 rgba-1 rgl-1 rgs-10 rgs-4 rgs-5 rgs-6 rha-1 rha-2 rhgf-1 rib-1 ric-3 rig-1
rig-5 rike-1 ril-1 riok-1 riok-2 rlbp-1 rle-1 rmh-1 rnf-121 rnf-145 rnh-1.3 rnh-2 rnp-1 rnp-2 rnp-4 rnp-6 rnp-7 rnr-1 rol-3 rom-4 rop-1 rotr-1 rpa-3 rpap-3 rpb-10
rpb-3 rpi-1 rpl-11.1 rpl-12 rpl-13 rpl-21 rpl-22 rpl-27A rpl-3 rpl-30 rpl-34 rpl-35 rpl-36A rpl-38 rpl-4 rpl-42 rpl-8 rplp-0 rplp-2.2 rpn-1 rpn-11 rpn-12 rpn-13 rpn-6.1 rpn-7
rpn-8 rpn-9 rpoa-2 rps-10 rps-15 rps-16 rps-19 rps-24 rps-27 rps-27A rps-3A rps-4 rps-8 rpt-2 rpt-3 rrf-1 rrp-1 rrsr-1 rsf-1 rsl-24D1 rsp-1 rsp-2 rsp-4 rsp-5 rsp-6
rsr-2 rtel-1 rtfo-1 sacy-1 sad-1 saeg-1 sams-1 san-1 sand-1 sap-140 sar-1 sas-5 sas-7 sax-7 sca-1 scav-4 scav-6 scl-11 scl-13 scl-14 scl-15 scl-18 scl-19 scl-2 scl-20
scl-21 scl-24 scl-25 scl-8 sco-1 scrm-2 scrm-5 scrm-6 scrt-1 sdc-1 sdc-3 sde-2 sdha-2 sdhb-1 sdhd-1 sdn-1 sdz-10 sdz-13 sdz-15 sdz-26 sdz-3 sdz-34 sdz-36 sea-2 seb-3
sec-12 sec-23 sec-3 sec-62 sek-3 sek-4 sel-1 sel-10 sel-2 sel-9 seld-1 selt-1.1 sem-5 semi-1 sepa-1 ser-2 ser-3 ser-7 serr-1 set-1 set-11 set-12 set-15 set-20 set-23
set-24 set-27 set-3 set-30 set-32 set-8 sfrp-1 sfxn-1.1 sfxn-1.2 sfxn-2 sfxn-5 sgca-1 sgcb-1 sgk-1 sgn-1 shc-2 shc-3 shl-1 shn-1 siah-1 sid-1 sike-1 sipa-1 ska-1 skat-1
skpo-1 skpo-2 skr-14 skr-17 skr-2 skr-20 skr-6 skr-7 slc-17.2 slc-17.4 slc-17.7 slc-17.8 slc-25A10 slc-25A18.2 slc-25A26 slc-25A37 slc-30A9 slc-36.3 slc-46A slc-5A12 slc-9B.1 slfl-3 slfl-5 slo-2 slr-2
slrp-1 slt-1 sluh-7 slx-1 sma-1 sma-5 sma-6 sma-9 smd-1 smf-3 smg-2 smg-3 smg-5 smp-1 sms-2 smu-1 smz-2 sna-1 snai-1 snb-1 snb-2 snb-5 snb-6 snb-7 snet-1
snf-1 snf-10 snf-12 snf-2 snf-7 snpc-3.1 snr-3 snr-5 snrp-200 snrp-3 snt-4 snt-5 snu-23 snx-1 snx-13 snx-27 snx-3 soc-2 sod-2 sod-5 somi-1 sorb-1 sox-2 sox-3 spas-1
spat-1 spch-2 spch-3 spcs-2 spcs-3 spd-3 spd-5 spds-1 spe-12 spe-17 spe-21 spe-29 spe-38 spe-40 spe-46 spe-5 spe-51 spe-55 spe-8 spe-9 spex-2 sph-1 sphk-1 sphr-1 spi-1
spi-3 spig-12 spig-18 spig-20 spn-4 spp-1 spp-10 spp-11 spp-15 spp-19 spp-20 spp-21 spp-22 spp-25 spp-30 spp-8 spp-9 spsb-1 spsp-1 sptf-2 sptf-3 sptl-3 spv-1 sql-1 sqr-1
sqst-4 sqv-1 sra-12 sra-14 sra-18 sra-20 sra-22 sra-25 sra-30 sra-31 sra-34 sra-35 sra-37 sra-38 sra-39 sra-4 sra-6 sra-9 srab-1 srab-12 srab-13 srab-17 srab-18 srab-2 srab-20
srab-21 srab-23 srab-26 srab-3 srap-1 srb-11 srb-12 srb-15 srb-17 srb-7 srbc-1 srbc-10 srbc-12 srbc-13 srbc-15 srbc-18 srbc-20 srbc-21 srbc-27 srbc-29 srbc-33 srbc-39 srbc-42 srbc-43 srbc-56
srbc-6 srbc-67 srbc-68 srbc-76 srbc-79 srbc-81 src-2 srd-1 srd-15 srd-17 srd-18 srd-23 srd-4 srd-40 srd-41 srd-42 srd-43 srd-45 srd-46 srd-5 srd-55 srd-56 srd-61 srd-64 srd-65
srd-66 srd-68 srd-7 srd-74 srd-75 srd-8 srdf-2.1 sre-11 sre-15 sre-16 sre-21 sre-22 sre-23 sre-24 sre-31 sre-44 sre-46 sre-48 sre-49 srg-10 srg-11 srg-15 srg-16 srg-19 srg-2
srg-24 srg-25 srg-28 srg-29 srg-32 srg-33 srg-34 srg-36 srg-37 srg-39 srg-45 srg-46 srg-48 srg-56 srg-57 srg-61 srg-65 srg-66 srg-69 srg-7 srg-8 srh-100 srh-113 srh-118 srh-122
srh-128 srh-134 srh-136 srh-139 srh-140 srh-142 srh-147 srh-148 srh-149 srh-15 srh-154 srh-16 srh-167 srh-17 srh-172 srh-174 srh-178 srh-184 srh-19 srh-190 srh-208 srh-212 srh-217 srh-220 srh-228
srh-23 srh-235 srh-236 srh-237 srh-239 srh-240 srh-246 srh-247 srh-255 srh-264 srh-269 srh-272 srh-279 srh-28 srh-281 srh-282 srh-286 srh-288 srh-290 srh-293 srh-30 srh-301 srh-308 srh-31 srh-38
srh-41 srh-45 srh-47 srh-52 srh-62 srh-80 srh-83 srh-99 sri-15 sri-18 sri-19 sri-2 sri-20 sri-25 sri-30 sri-32 sri-39 sri-4 sri-40 sri-45 sri-48 sri-50 sri-53 sri-54 sri-69
sri-73 srj-1 srj-16 srj-18 srj-20 srj-21 srj-22 srj-29 srj-33 srj-44 srj-5 srj-54 srj-7 srlf-15 srlf-18 srlf-19 srlf-24 srlf-3 srlf-32 srlf-33 srlf-34 srlf-7 srm-2 srm-3 srm-5
srp-1 srp-5 srp-6 srpa-68 srr-1 srr-2 srr-5 srr-8 srsx-1 srsx-10 srsx-14 srsx-15 srsx-16 srsx-18 srsx-22 srsx-25 srsx-27 srsx-31 srsx-33 srsx-34 srsx-38 srsx-39 srsx-40 srsx-7 srsy-2
srt-1 srt-12 srt-13 srt-2 srt-20 srt-26 srt-28 srt-29 srt-3 srt-37 srt-40 srt-42 srt-47 srt-5 srt-50 srt-55 srt-64 srt-65 srt-67 srt-68 srt-70 srt-9 sru-2 sru-23 sru-25
sru-27 sru-28 sru-36 sru-38 sru-47 sru-48 sru-8 sru-9 srv-17 srv-2 srv-27 srv-29 srv-3 srv-30 srv-31 srv-32 srv-5 srv-8 srw-101 srw-103 srw-107 srw-109 srw-111 srw-117 srw-12
srw-121 srw-123 srw-13 srw-132 srw-133 srw-139 srw-14 srw-140 srw-141 srw-142 srw-145 srw-16 srw-21 srw-24 srw-26 srw-29 srw-3 srw-30 srw-31 srw-4 srw-42 srw-43 srw-47 srw-56 srw-61
srw-66 srw-67 srw-71 srw-79 srw-83 srw-88 srw-91 srw-94 srw-98 srx-105 srx-110 srx-113 srx-12 srx-125 srx-128 srx-13 srx-133 srx-135 srx-136 srx-21 srx-23 srx-24 srx-26 srx-34 srx-35
srx-4 srx-41 srx-43 srx-46 srx-48 srx-56 srx-58 srx-6 srx-62 srx-65 srx-68 srx-78 srx-80 srx-84 srx-85 srx-90 srx-92 srx-95 srx-97 srxa-1 srxa-14 srxa-16 srxa-18 srxa-19 srxa-4
srxa-8 srxa-9 srz-1 srz-102 srz-103 srz-104 srz-105 srz-11 srz-12 srz-14 srz-15 srz-24 srz-37 srz-47 srz-48 srz-5 srz-63 srz-75 srz-79 srz-83 srz-90 srz-97 ssb-1 sshk-1 ssp-36
ssr-2 sss-1 sssh-1 ssu-1 sta-1 stdh-1 stdh-3 stg-1 sto-2 sto-4 sto-6 str-101 str-106 str-109 str-111 str-113 str-116 str-118 str-120 str-123 str-125 str-129 str-134 str-136 str-139
str-144 str-145 str-146 str-148 str-151 str-153 str-161 str-164 str-165 str-170 str-175 str-178 str-18 str-19 str-190 str-198 str-2 str-20 str-200 str-205 str-209 str-214 str-217 str-220 str-221
str-226 str-227 str-229 str-230 str-233 str-236 str-240 str-243 str-244 str-247 str-25 str-254 str-262 str-28 str-32 str-37 str-41 str-45 str-46 str-48 str-6 str-61 str-63 str-64 str-67
str-69 str-71 str-78 str-8 str-81 str-86 str-88 str-94 str-99 strt-10 strt-7 suca-1 sucl-2 sue-1 suex-1 sul-1 sul-3 sulp-1 sulp-2 sulp-5 sulp-6 sulp-8 sun-1 sup-17 sup-26
sup-9 sur-7 suro-1 swah-1 swip-10 swm-1 swsn-6 swsn-7 swt-1 swt-3 swt-4 swt-6 swt-7 syd-9 syf-1 syp-6 syx-16 syx-18 syx-5 szy-20 szy-4 T01B10.5 T01B4.3 T01B7.13 T01C3.11
T01C3.2 T01D1.4 T01D1.7 T01D3.6 T01E8.1 T01G1.2 T01G1.4 T01G5.8 T01G6.1 T01H3.3 T01H3.5 T02B11.4 T02B11.6 T02B11.9 T02C1.1 T02G5.7 T02G6.2 T02G6.3 T02G6.6 T02H6.10 T02H6.7 T02H6.9 T03E6.8 T03F1.12 T03F6.3
T03F6.6 T03F6.7 T03F6.9 T03F7.7 T04A11.2 T04A11.5 T04A6.2 T04A6.3 T04A6.5 T04A8.8 T04B2.7 T04C12.11 T04C12.7 T04C12.9 T04C9.1 T04C9.2 T04D3.1 T04D3.5 T04F3.4 T04F3.5 T04F8.2 T04F8.3 T04G9.4 T05A12.4 T05A7.1
T05A7.3 T05A7.6 T05A7.7 T05A8.1 T05A8.6 T05B11.7 T05B4.8 T05B9.1 T05C1.5 T05C12.1 T05C12.11 T05C12.4 T05C3.2 T05D4.5 T05E12.3 T05E12.8 T05E7.1 T05F1.4 T05F1.9 T05G5.5 T05H10.1 T05H10.8 T05H4.15 T05H4.4 T06A10.106
T06C12.12 T06D10.3 T06D4.1 T06D8.9 T06F4.3 T06G6.5 T06G6.6 T07A5.1 T07D10.1 T07D3.3 T07D4.2 T07F10.3 T07H3.7 T07H6.4 T08A9.13 T08B1.4 T08B2.12 T08B2.4 T08B6.4 T08B6.9 T08D2.8 T08G3.11 T08G3.6 T08G5.1 T08G5.7
T08G5.8 T08G5.9 T08H10.3 T09B4.7 T09B4.8 T09B9.5 T09D3.9 T09E11.10 T09F3.4 T09F5.1 T09F5.12 T09F5.20 T10B11.4 T10B5.7 T10B5.8 T10E9.2 T10E9.4 T10F2.5 T10G3.1 T10G3.2 T10G3.3 T11B7.1 T11B7.2 T11F8.4 T11F9.10
T11F9.21 T11G6.5 T12A2.5 T12A7.2 T12D8.10 T12D8.9 T12E12.6 T12G3.4 T13C2.2 T13C2.3 T13C5.10 T13C5.2 T13F3.6 T13F3.8 T13F3.9 T13G4.4 T13H5.1 T14A8.2 T14B4.8 T14G10.8 T15B12.1 T15B7.1 T15B7.15 T15D6.1 T15D6.5
T15D6.8 T15H9.4 T16A9.3 T16G1.13 T16G1.18 T16G1.2 T16G1.5 T16G1.6 T16G12.1 T16G12.9 T16H12.1 T16H12.2 T16H12.3 T17H7.7 T18D3.5 T19A6.1 T19A6.4 T19B4.5 T19C3.5 T19C4.24 T19C4.5 T19C9.8 T19D12.10 T19D12.9 T19E7.6
T19H12.12 T19H5.4 T19H5.7 T20B12.7 T20B3.14 T20D3.11 T20D4.10 T20D4.12 T20D4.19 T20D4.20 T20D4.3 T20D4.9 T20F10.5 T20F5.4 T20F5.7 T20F5.8 T20F7.3 T21B10.3 T21C12.4 T21C9.6 T21C9.9 T21E3.2 T21E8.4 T21E8.5 T21H3.5
T22B2.2 T22B3.3 T22B7.3 T22B7.7 T22C1.5 T22C8.1 T22D1.18 T22D1.3 T22F3.11 T22F7.3 T22F7.4 T22F7.5 T22G5.1 T23B12.6 T23B3.5 T23B5.3 T23B5.4 T23B7.2 T23C6.4 T23D8.3 T23F11.4 T23F2.2 T23F2.3 T23F2.4 T23F4.2
T23F4.5 T23G11.4 T24A6.16 T24C12.1 T24C4.2 T24C4.3 T24C4.5 T24D3.2 T24D5.2 T24D5.3 T24D8.6 T24E12.12 T24E12.6 T24F1.4 T24H10.4 T24H10.5 T24H7.8 T25B2.2 T25B2.4 T25B6.1 T25B9.11 T25B9.4 T25D10.1 T25D10.4 T25D3.4
T25E12.14 T25E12.16 T25E4.2 T25G12.1 T25G12.11 T26A8.3 T26C11.8 T26C12.3 T26C5.2 T26C5.3 T26C5.4 T26E3.5 T26E3.7 T26E4.18 T26E4.7 T26F2.1 T26G10.3 T26H5.8 T26H8.4 T26H8.5 T27A1.3 T27A10.5 T27A3.8 T27A8.7 T27D12.6
T27E4.5 T27E7.1 T27E7.4 T27E9.2 T27F6.1 T27F6.10 T27F6.6 T28A11.13 T28A11.18 T28A11.2 T28A11.20 T28A8.2 T28A8.5 T28A8.6 T28B11.1 T28B8.3 T28C12.2 T28C6.11 T28D9.1 T28D9.11 T28D9.4 T28F12.1 T28F2.1 T28F3.8 T28F4.1
T28F4.3 T28H10.2 taap-1 tab-1 taf-11.1 taf-13 taf-2 taf-5 taf-6.1 taf-9 tag-10 tag-123 tag-124 tag-131 tag-164 tag-191 tag-243 tag-244 tag-250 tag-273 tag-278 tag-293 tag-297 tag-321 tag-322
tag-325 tag-353 tank-1 tass-1 tat-2 tat-3 tbb-2 tbc-13 tbc-16 tbc-17 tbc-20 tbc-3 tbc-6 tbcb-1 tbh-1 tbx-11 tbx-34 tbx-35 tbx-39 tbx-41 tbx-7 tbx-8 tceb-3 tcer-1 tcl-2
tebp-2 ten-1 test-1 tfg-1 tftc-3 tftc-5 tgn-38 tgs-1 tgt-1 tgt-2 thn-1 thn-2 thn-3 thn-4 thn-5 thoc-1 thoc-3 tiar-2 tif-1A tig-3 timm-17B.1 tir-1 tli-1 tlk-1 tmed-10
tmed-13 tmem-107 tmem-131 tmem-258 tmem-39 tni-1 tni-3 tns-1 tnt-4 toc-1 toca-1 toca-2 toe-1 toe-2 tofu-4 tofu-7 tomm-20 tomm-70 top-3A tpi-1 tpk-1 tppp-1 tpst-2 tra-4 tram-1
trcs-1 tre-3 tre-4 tres-1 trhr-1 trim-21 trk-1 trm-1 trmt-6 trp-1 trpa-1 trpa-2 trpl-3 trpl-4 trpl-5 trpp-1 trpp-11 trpp-9 trt-1 trx-1 trx-2 try-11 try-13 try-3 try-5
try-9 tsct-1 tsp-1 tsp-12 tsp-13 tsp-3 tsp-5 tsp-7 tsp-8 ttbk-2.1 ttbk-2.2 ttbk-3 ttbk-5 ttbk-8.1 ttc-5 tth-1 ttll-12 ttll-4 ttm-1 ttm-5 ttn-1 ttr-13 ttr-17 ttr-19 ttr-21
ttr-22 ttr-25 ttr-27 ttr-28 ttr-33 ttr-34 ttr-37 ttr-4 ttr-42 ttr-51 ttr-52 ttr-58 ttr-59 ttr-6 ttr-7 ttr-8 ttx-1 ttx-7 tut-2 twf-2 twk-1 twk-11 twk-13 twk-14 twk-17
twk-24 twk-25 twk-26 twk-33 twk-34 twk-36 twk-37 twk-43 twk-44 twk-45 twk-46 twk-49 twk-5 twk-7 twk-8 twk-9 txbp-3 txdc-12.1 txdc-15 txdc-9 txl-1 txt-1 txt-10 txt-11 txt-14
txt-2 txt-5 tyr-2 tyr-3 tyr-4 tyra-2 uaf-2 ubc-17 ubc-21 ubc-22 ubc-26 ubc-9 ubh-3 ubr-5 ubxn-5 ucr-1 ucr-2.1 ucr-2.2 uev-2 uev-3 ufbp-1 ufd-2 ufd-3 ufm-1 uggt-2
ugt-11 ugt-12 ugt-17 ugt-2 ugt-20 ugt-27 ugt-29 ugt-3 ugt-39 ugt-41 ugt-45 ugt-5 ugt-52 ugt-53 ugt-54 ugt-58 ugt-7 ula-1 ule-2 ulp-1 unc-103 unc-104 unc-108 unc-11 unc-115
unc-119 unc-122 unc-13 unc-130 unc-18 unc-2 unc-22 unc-25 unc-31 unc-37 unc-38 unc-41 unc-44 unc-45 unc-49 unc-50 unc-53 unc-58 unc-61 unc-62 unc-63 unc-68 unc-69 unc-70 unc-73
unc-77 unc-78 unc-80 unc-82 unc-83 unc-85 unc-86 unc-94 unc-95 unc-96 usip-1 uso-1 usp-3 utp-14 vab-23 vab-3 vab-8 vab-9 vamp-8 vap-1 vav-1 VC27A7L.1 vdac-1 vem-1 ven-1
ver-4 vet-2 VF13D12L.3 vglu-2 vha-1 vha-12 vha-15 vha-17 vha-4 vha-6 vha-7 vhp-1 vit-4 VM106R.1 vpat-1 vps-13A vps-16 vps-2 vps-22 vps-24 vps-32.2 vps-33.2 vps-34 vps-37 vps-4
vps-45 vps-50 vps-51 vwa-8 VY35H6BL.2 VZK822L.2 W01A8.6 W01C8.5 W01C9.1 W01D2.3 W01D2.6 W02B3.4 W02B3.7 W02C12.2 W02D3.12 W02D7.5 W02D7.6 W02D9.2 W02D9.7 W02D9.9 W02F12.8 W02H5.16 W03B1.5 W03C9.6 W03D2.6
W03D2.9 W03D8.1 W03D8.3 W03D8.7 W03D8.8 W03G1.2 W03G11.3 W03G11.4 W04A8.2 W04A8.3 W04A8.6 W04D2.4 W04E12.4 W04E12.9 W04G3.10 W04G3.12 W04G3.13 W04G3.5 W04G5.5 W04G5.9 W04H10.1 W04H10.5 W05B10.3 W05B10.4 W05E10.2
W05F2.4 W05F2.7 W05F2.8 W05G11.2 W05H9.4 W06B4.1 W06B4.2 W06D11.2 W06D12.6 W06F12.2 W06G6.10 W06G6.11 W06G6.12 W06H8.2 W06H8.6 W07A12.8 W07B8.3 W07G4.2 W07G4.5 W07G4.7 W08A12.2 W08E12.4 W08E12.6 W08E12.9 W08F4.7
W08G11.1 W08G11.5 W09B7.1 W09C2.7 W09C3.1 W09C3.2 W09C3.3 W09C3.8 W09C5.1 W09D6.4 W09G12.10 W09G12.8 W09H1.1 W10C4.1 W10C8.4 W10C8.6 W10D9.3 W10G11.1 wago-11 wago-2 wago-4 wago-5 wdfy-2 wdr-20 wdr-5.1
wdr-62 wht-2 wht-8 wrt-10 wrt-4 wrt-6 wts-1 xbx-3 xbx-5 xbx-9 xpo-2 xrn-2 xtr-1 Y102A11A.1 Y102A11A.2 Y102E9.5 Y102E9.6 Y105C5A.12 Y105C5A.1268 Y105C5A.1269 Y105C5A.1273 Y105C5A.1274 Y105C5A.24 Y105C5A.508 Y105C5B.1
Y105C5B.15 Y105C5B.18 Y105C5B.20 Y105C5B.23 Y105C5B.9 Y105E8A.14 Y105E8A.24 Y105E8A.28 Y105E8A.32 Y105E8B.9 Y106G6D.1 Y106G6D.4 Y106G6D.8 Y106G6E.1 Y106G6E.4 Y106G6G.1 Y106G6G.4 Y106G6H.1 Y106G6H.13 Y106G6H.14 Y106G6H.16 Y106G6H.8 Y108F1.5 Y110A2AL.6 Y110A7A.7
Y111B2A.1 Y111B2A.2 Y113G7A.12 Y113G7B.27 Y116A8A.150 Y116A8A.7 Y116A8C.1 Y116A8C.10 Y116A8C.19 Y116A8C.33 Y116A8C.44 Y116A8C.467 Y116F11A.6 Y116F11B.11 Y116F11B.13 Y116F11B.14 Y116F11B.2 Y116F11B.6 Y116F11B.8 Y119C1B.3 Y11D7A.3 Y11D7A.5 Y11D7A.8 Y13C8A.4 Y14H12A.2
Y14H12B.2 Y15E3A.3 Y15E3A.4 Y16B4A.2 Y17D7C.6 Y17G7B.17 Y17G7B.22 Y17G9A.2 Y17G9B.11 Y17G9B.8 Y18D10A.2 Y18D10A.22 Y18D10A.23 Y18H1A.15 Y18H1A.8 Y18H1A.9 Y19D10A.11 Y19D10A.17 Y19D10A.5 Y19D10A.6 Y19D10B.1 Y19D2B.1 Y19D2B.2 Y1A5A.1 Y1B5A.1
Y20C6A.4 Y22D7AL.1 Y22D7AL.12 Y22D7AL.13 Y22D7AL.4 Y22D7AL.6 Y22D7AL.9 Y22D7AR.12 Y22D7AR.14 Y22D7AR.2 Y22D7AR.3 Y22D7AR.6 Y22F5A.11 Y23B4A.1 Y23H5A.2 Y23H5B.12 Y24D9A.5 Y24D9B.1 Y24F12A.1 Y25C1A.6 Y26D4A.21 Y26E6A.3 Y26G10.1 Y27F2A.8 Y27F2A.9
Y32B12A.4 Y32G9A.5 Y32H12A.8 Y34D9A.3 Y34D9A.7 Y35H6.3 Y37A1A.4 Y37D8A.26 Y37D8A.4 Y37E11AL.3 Y37E11B.2 Y37E11B.6 Y37E11B.7 Y37E3.17 Y37F4.1 Y37F4.2 Y37F4.4 Y37F4.8 Y37H2A.1 Y37H2A.13 Y37H9A.1 Y38C1AB.3 Y38C1AB.7 Y38E10A.1 Y38E10A.28
Y38E10A.8 Y38E10A.9 Y38F2AR.6 Y38H6C.13 Y38H6C.18 Y38H6C.21 Y38H6C.24 Y38H6C.4 Y38H8A.12 Y39A1A.17 Y39A1A.2 Y39A1A.20 Y39A1A.21 Y39A1A.22 Y39A1A.27 Y39A3A.3 Y39A3B.1 Y39A3CL.3 Y39A3CL.4 Y39B6A.1 Y39B6A.13 Y39B6A.29 Y39B6A.30 Y39B6A.34 Y39B6A.37
Y39B6A.69 Y39B6A.9 Y39E4B.11 Y39E4B.6 Y39F10A.2 Y39F10C.1 Y39F10C.3 Y39G10AR.9 Y39G8B.1 Y39G8B.2 Y39G8B.9 Y39G8C.2 Y39H10B.2 Y40A1A.1 Y40A1A.2 Y40B10A.4 Y40C5A.4 Y40C7B.4 Y40C7B.5 Y41C4A.11 Y41C4A.12 Y41C4A.8 Y41D4B.15 Y41D4B.4 Y41D4B.6
Y41E3.18 Y41E3.8 Y42A5A.3 Y42H9AR.5 Y42H9B.3 Y43B11AL.1 Y43E12A.3 Y43F8B.13 Y43F8B.14 Y43F8B.17 Y43F8B.19 Y43F8B.2 Y43F8B.25 Y43F8B.28 Y43F8B.9 Y43F8C.16 Y43F8C.17 Y44A6C.1 Y44A6D.1 Y44A6D.6 Y44E3A.1 Y45F10A.7 Y45F10B.13 Y45F10B.15 Y45F10B.9
Y45F10C.4 Y45F3A.1 Y45G12C.6 Y45G5AL.1 Y45G5AM.4 Y45G5AM.7 Y46C8AL.11 Y46D2A.2 Y46D2A.3 Y46E12A.2 Y46E12A.5 Y46G5A.22 Y46G5A.28 Y46G5A.34 Y46G5A.39 Y46H3A.4 Y46H3C.4 Y47D3A.14 Y47D3A.31 Y47D7A.13 Y47D7A.6 Y47D9A.5 Y47G6A.19 Y47G6A.22 Y47G6A.29
Y47G6A.3 Y47G6A.31 Y47G6A.33 Y47H10A.2 Y47H9B.2 Y47H9C.1 Y48A6B.8 Y48B6A.13 Y48C3A.18 Y48D7A.1 Y48G1A.2 Y48G1BM.6 Y48G1BM.7 Y48G1BR.1 Y48G1C.7 Y48G8AL.16 Y48G9A.12 Y49A3A.3 Y49E10.27 Y49F6C.8 Y49G5A.1 Y4C6B.2 Y4C6B.7 Y50D4A.1 Y50D4A.3
Y50D4B.4 Y50D4C.2 Y50D4C.5 Y50E8A.12 Y50E8A.5 Y50F7A.2 Y51A2A.16 Y51A2B.2 Y51A2B.4 Y51A2B.5 Y51A2D.21 Y51B9A.14 Y51B9A.6 Y51B9A.8 Y51B9A.9 Y51H4A.2 Y51H4A.21 Y51H4A.5 Y51H4A.936 Y51H4A.937 Y51H4A.938 Y51H7BR.4 Y51H7BR.7 Y52B11A.20 Y52D5A.1
Y52D5A.2 Y52E8A.1 Y53C10A.10 Y53C12A.6 Y53C12A.7 Y53C12A.8 Y53C12B.1 Y53F4B.23 Y53F4B.36 Y53F4B.62 Y53G8AL.1 Y53G8AM.4 Y53G8AM.6 Y53G8B.1 Y53H1A.7 Y53H1B.2 Y54C5A.1 Y54E10A.10 Y54E10A.13 Y54E10BL.1 Y54E10BR.2 Y54E2A.10 Y54E2A.5 Y54E2A.9 Y54F10AM.6
Y54F10BM.20 Y54F10BM.6 Y54F10BM.9 Y54G2A.11 Y54G2A.15 Y54G2A.16 Y54G2A.18 Y54G2A.21 Y54G2A.50 Y54G2A.72 Y54H5A.2 Y55B1AR.2 Y55B1AR.4 Y55F3AM.13 Y55F3AM.21 Y55F3AR.2 Y55F3BR.1 Y55F3BR.10 Y55F3BR.2 Y55F3BR.6 Y55F3BR.7 Y55F3C.10 Y56A3A.30 Y56A3A.6 Y56A3A.7
Y57A10A.13 Y57A10A.24 Y57A10A.4 Y57A10A.5 Y57A10B.6 Y57A10C.1 Y57A10C.11 Y57A10C.8 Y57E12AL.2 Y57G11B.2 Y57G11B.6 Y57G11C.1144 Y57G11C.21 Y57G11C.33 Y57G11C.46 Y57G11C.48 Y57G11C.51 Y57G11C.7 Y57G7A.11 Y57G7A.6 Y58A7A.2 Y58A7A.4 Y59A8B.19 Y59A8B.26 Y59C2A.1
Y59C2A.3 Y59E9AL.4 Y59H11AM.1 Y59H11AM.4 Y59H11AR.3 Y5F2A.3 Y5F2A.4 Y5H2A.4 Y60A3A.16 Y60A3A.23 Y60A3A.24 Y60A3A.25 Y60A3A.8 Y60A9.3 Y60A9A.1 Y61A9LA.12 Y61A9LA.7 Y62E10A.20 Y62E10A.3 Y62F5A.10 Y62H9A.10 Y62H9A.11 Y62H9A.13 Y62H9A.2 Y62H9A.3
Y62H9A.4 Y64G10A.2 Y65B4A.9 Y66D12A.24 Y66D12A.3 Y66D12A.6 Y67D8B.1 Y67D8B.2 Y67D8C.2 Y67D8C.6 Y67H2A.10 Y67H2A.7 Y68A4A.13 Y69A2AL.2 Y69E1A.3 Y69F12A.1 Y6B3B.7 Y6B3B.9 Y6D1A.1 Y6E2A.1 Y6E2A.10 Y6E2A.4 Y6G8.14 Y6G8.8 Y6G8.9
Y70C5A.2 Y70C5B.1 Y71A12B.10 Y71A12B.12 Y71A12B.2 Y71A12B.23 Y71A12B.3 Y71A12C.2 Y71F9AL.1 Y71F9AL.10 Y71F9AL.12 Y71F9AR.2 Y71F9AR.4 Y71F9B.1 Y71G12B.22 Y71G12B.25 Y71G12B.27 Y71G12B.38 Y71H2AL.2 Y71H2AM.1 Y71H2AM.14 Y71H2AM.25 Y71H2AR.2 Y73B3A.10 Y73B3A.8
Y73B6A.2 Y73B6A.3 Y73B6BL.12 Y73B6BL.14 Y73B6BL.27 Y73B6BL.270 Y73B6BL.28 Y73B6BL.44 Y73C8C.8 Y73F4A.3 Y73F8A.23 Y73F8A.35 Y74C10AL.2 Y75B12A.2 Y75B12B.13 Y75B7AR.1 Y75B8A.18 Y75B8A.19 Y75B8A.28 Y75B8A.32 Y76G2A.2 Y77E11A.12 Y77E11A.16 Y77E11A.3 Y77E11A.8
Y79H2A.3 Y7A5A.13 Y7A5A.2 Y7A5A.8 Y80D3A.8 Y81G3A.1 Y82E9BL.1 Y82E9BL.19 Y82E9BL.5 Y82E9BL.6 Y82E9BR.3 Y82E9BR.7 Y82E9BR.8 Y82E9BR.9 Y87G2A.19 Y8A9A.2 Y8A9A.4 Y92H12BL.5 Y92H12BR.4 Y94A7B.11 Y94H6A.12 Y94H6A.3 Y95B8A.2 Y95D11A.3 Y97E10AR.2
Y97E10AR.3 Y97E10AR.4 Y97E10AR.8 Y9C2UA.1 Y9C2UA.2 Y9C9A.13 Y9C9A.16 Y9C9A.8 yif-1 yop-1 zag-1 ZC13.10 ZC13.2 ZC132.2 ZC132.8 ZC15.3 ZC15.5 ZC155.4 ZC168.2 ZC178.1 ZC190.6 ZC196.9 ZC204.12 ZC204.14 ZC204.17
ZC21.6 ZC21.8 ZC21.9 ZC239.14 ZC239.20 ZC239.21 ZC239.22 ZC247.1 ZC247.2 ZC250.2 ZC250.4 ZC262.1 ZC317.1 ZC317.7 ZC328.5 ZC334.13 ZC374.2 ZC395.11 ZC404.7 ZC412.3 ZC412.5 ZC434.10 ZC434.9 ZC443.1 ZC443.4
ZC449.8 ZC455.1 ZC477.2 ZC477.3 ZC487.3 ZC506.1 ZC513.2 ZC518.4 ZC581.10 ZC581.7 ZC581.9 ZC84.1 zfp-2 zgpa-1 zhit-1 zhp-1 zhp-2 zig-1 zig-12 zig-2 zim-2 zim-3 zip-1 zip-10 zip-12
zip-5 zipt-1 zipt-11 zipt-13 zipt-16 zipt-17 ZK1010.2 ZK1010.8 ZK1037.6 ZK105.3 ZK105.5 ZK105.6 ZK1055.2 ZK1055.7 ZK1067.3 ZK1086.3 ZK1098.3 ZK1098.6 ZK112.3 ZK112.4 ZK112.5 ZK1127.3 ZK1127.4 ZK1193.3 ZK1193.4
ZK1225.1 ZK1225.4 ZK1240.1 ZK1240.11 ZK1240.3 ZK1240.4 ZK1248.19 ZK1251.3 ZK1290.10 ZK1290.11 ZK1307.7 ZK1307.9 ZK1320.11 ZK1320.3 ZK1321.1 ZK154.5 ZK180.5 ZK180.8 ZK185.4 ZK228.13 ZK353.10 ZK353.4 ZK354.8 ZK354.9 ZK380.4
ZK380.5 ZK381.58 ZK402.2 ZK402.5 ZK418.10 ZK418.11 ZK418.2 ZK512.10 ZK512.11 ZK512.2 ZK512.8 ZK546.2 ZK546.3 ZK546.7 ZK550.6 ZK563.7 ZK593.9 ZK6.8 ZK616.1 ZK616.2 ZK616.3 ZK616.8 ZK622.1 ZK632.4 ZK637.14
ZK637.15 ZK643.2 ZK643.5 ZK643.7 ZK652.8 ZK662.6 ZK666.1 ZK666.2 ZK666.8 ZK669.2 ZK673.1 ZK673.11 ZK673.2 ZK682.7 ZK686.1 ZK688.1 ZK688.11 ZK688.5 ZK742.3 ZK757.2 ZK783.5 ZK783.7 ZK792.4 ZK795.2 ZK795.3
ZK809.5 ZK809.8 ZK809.9 ZK813.1 ZK813.4 ZK816.3 ZK829.1 ZK829.9 ZK836.3 ZK849.6 ZK856.11 ZK856.4 ZK858.5 ZK858.6 ZK863.8 ZK867.2 ZK896.5 ZK899.2 ZK899.3 ZK899.5 ZK899.6 ZK899.7 ZK930.4 ZK930.5 ZK945.4
ZK973.1 ZK973.11 zmp-6 znf-207 znf-474 znf-593 znf-622 znf-706 znf-782 ztf-1 ztf-14 ztf-17 ztf-26 ztf-27 ztf-28 ztf-3 ztf-8 zyg-1 zzz-1
